# very-low-density lipoprotein particle binding

Organism: Gallus gallus
Source: Gene Ontology annotations
Aspect: molecular function
Evidence codes: IEA electronic annotation; ISS sequence or structural similarity

Binding to a very-low-density lipoprotein particle, a triglyceride-rich lipoprotein particle that is typically composed of APOB100, APOE and APOCs and has a density of about 1.006 g/ml and a diameter of between 20-80 nm.

Genes annotated directly (3):
- IHH (indian hedgehog): enables, ISS
- PCSK9 (proprotein convertase subtilisin/kexin type 9): enables, IEA
- PLTP (phospholipid transfer protein): enables, IEA

Identifier: GO:0034189
Synonyms: very-low-density lipoprotein binding; VLDL binding
Parent terms: is a protein binding; is a lipoprotein particle binding
